16254190-Table2
Homo sapiens, Harmonizome dataset GeneSigDB Published Gene Signatures

Study: PMID:16254190
Link: http://genesigdb.org/genesigdb/signaturedetail.jsp?signatureId=16254190-Table2
Set type: PubMedID
Association: gene-PubMedID associations by PubMedID of publication reporting gene signature
Measurement: association by data aggregation

Genes (70):
- ARHGEF1 (Rho guanine nucleotide exchange factor 1)
- ARHGEF28 (Rho guanine nucleotide exchange factor 28)
- ATF2 (activating transcription factor 2)
- BAG2 (BAG cochaperone 2)
- BCL2 (BCL2 apoptosis regulator)
- CASP9 (caspase 9)
- CBX4 (chromobox 4)
- CCNE1 (cyclin E1)
- CCNI (cyclin I)
- CEBPG (CCAAT enhancer binding protein gamma)
- CFAP100 (cilia and flagella associated protein 100)
- CITED2 (Cbp/p300 interacting transactivator with ED-rich tail 2)
- CUX1 (cut like homeobox 1)
- CYCS (cytochrome c, somatic)
- DCC (DCC netrin 1 receptor)
- DOK2 (docking protein 2)
- DUSP16 (dual specificity phosphatase 16)
- DUSP9 (dual specificity phosphatase 9)
- EID1 (EP300 interacting inhibitor of differentiation 1)
- ERBB3 (erb-b2 receptor tyrosine kinase 3)
- ERBB4 (erb-b2 receptor tyrosine kinase 4)
- ERCC5 (ERCC excision repair 5, endonuclease)
- ETS1 (ETS proto-oncogene 1, transcription factor)
- FOXD3 (forkhead box D3)
- FOXM1 (forkhead box M1)
- FZD3 (frizzled class receptor 3)
- FZD9 (frizzled class receptor 9)
- GADD45G (growth arrest and DNA damage inducible gamma)
- GIPC1 (GIPC PDZ domain containing family member 1)
- GNAZ (G protein subunit alpha z)
- GNG10 (G protein subunit gamma 10)
- GNG2 (G protein subunit gamma 2)
- GNG5 (G protein subunit gamma 5)
- GNL1 (G protein nucleolar 1)
- GZMB (granzyme B)
- HDAC2 (histone deacetylase 2)
- HOXB3 (homeobox B3)
- KRAS (KRas proto-oncogene, GTPase)
- LMTK1 (lemur tail kinase 1)
- LMX1B (LIM homeobox transcription factor 1 beta)
- MAP3K1 (mitogen-activated protein kinase kinase kinase 1)
- MCM5 (minichromosome maintenance complex component 5)
- MXD4 (MAX dimerization protein 4)
- MYB (MYB proto-oncogene, transcription factor)
- NKX2-3 (NK2 homeobox 3)
- NKX2-8 (NK2 homeobox 8)
- NOTCH1 (notch receptor 1)
- PARD6A (par-6 family cell polarity regulator alpha)
- PDCD2 (programmed cell death 2)
- POU2F1 (POU class 2 homeobox 1)
- POU5F1 (POU class 5 homeobox 1)
- RAB14 (RAB14, member RAS oncogene family)
- RAB18 (RAB18, member RAS oncogene family)
- RAB2A (RAB2A, member RAS oncogene family)
- RAB34 (RAB34, member RAS oncogene family)
- RAB9A (RAB9A, member RAS oncogene family)
- RAD21 (RAD21 cohesin complex component)
- RAD52 (RAD52 DNA repair protein)
- RANBP9 (RAN binding protein 9)
- RANGAP1 (Ran GTPase activating protein 1)
- RAP2B (RAP2B, member of RAS oncogene family)
- RASA1 (RAS p21 protein activator 1)
- RBBP4 (RB binding protein 4, chromatin remodeling factor)
- RBBP7 (RB binding protein 7, chromatin remodeling factor)
- ROCK2 (Rho associated coiled-coil containing protein kinase 2)
- SIPA1 (signal-induced proliferation-associated 1)
- SOS2 (SOS Ras/Rho guanine nucleotide exchange factor 2)
- STAT5B (signal transducer and activator of transcription 5B)
- WEE1 (WEE1 G2 checkpoint kinase)
- YWHAG (tyrosine 3-monooxygenase/tryptophan 5-monooxygenase activation protein gamma)
